# positive regulation of endocytosis

Organism: Drosophila melanogaster
Source: Gene Ontology annotations
Aspect: biological process
Evidence codes: IBA biological aspect of ancestor; IEA electronic annotation; IGI genetic interaction; IMP mutant phenotype

Any process that activates or increases the frequency, rate or extent of endocytosis.

Genes annotated directly (17):
- AP-2alpha (Adaptor Protein complex 2, alpha subunit): involved in, IMP PMID:16113648
- Arf1 (ADP ribosylation factor 1): involved in, IMP PMID:28420712
- Chc (Clathrin heavy chain): involved in, IMP PMID:19027066; IEA
- dx (deltex): involved in, IMP (has input N) PMID:35264151; IMP (has input wg) PMID:38900140
- Flo1 (Flotillin 1): involved in, IBA
- garz (gartenzwerg): involved in, IGI with Arf1 PMID:24707047
- mib1 (mind bomb 1): involved in, IMP PMID:20176925
- Moe (Moesin): involved in, IMP PMID:25065756
- Nedd4 (Nedd4): involved in, IMP PMID:12165468; IMP PMID:17074801; IGI with ptc PMID:26446620
- neur (neuralized): involved in, IMP PMID:16093323; IMP (has input Delta) PMID:16459303; IMP PMID:19580805
- numb (numb): involved in, IMP PMID:16113648
- O-fut1 (O-fucosyltransferase 1): involved in, IMP (has input N) PMID:17329366
- Sec71 (Secretory 71): involved in, IMP PMID:28420712
- Su(dx) (Suppressor of deltex): involved in, IMP (has input N) PMID:35264151
- Syx7 (Syntaxin 7): involved in, IMP PMID:16258546
- Tao (Tao): involved in, IMP PMID:23266957
- wdp (windpipe): involved in, IMP PMID:25923769

Further genes annotated to more specific terms (36):
- Bfc (Booster for Crq)
- BicD (Bicaudal D)
- CaBP1 (calcium-binding protein 1)
- Cad99C (Cadherin 99C)
- CASK (CASK)
- Cbl (Cbl proto-oncogene)
- cindr (CIN85 and CD2AP related)
- ClC-b (Chloride channel-b)
- comm (commissureless)
- Cortactin (cortactin)
- drk (downstream of receptor kinase)
- drpr (draper)
- eater (eater)
- Gprk2 (G protein-coupled receptor kinase 2)
- Graf (GTPase regulator associated with FAK)
- hemo (hemotin)
- inaC (inactivation no afterpotential C)
- krz (kurtz)
- lap (like-AP180)
- mnb (minibrain)
- norpA (no receptor potential A)
- PGRP-LE (Peptidoglycan recognition protein LE)
- PGRP-SC1a (Peptidoglycan recognition protein SC1a)
- PGRP-SC1b (Peptidoglycan recognition protein SC1b)
- PICK1 (Protein interacting with C kinase 1)
- Pkc53E (Protein C kinase 53E)
- Ppt1 (Palmitoyl-protein thioesterase 1)
- prtp (pretaporter)
- Rel (Relish)
- sdt (stardust)
- Smurf (SMAD specific E3 ubiquitin protein ligase)
- spartin (spartin)
- spri (sprint)
- srp (serpent)
- tim (timeless)
- Uvrag (UV-resistance associated gene)

Identifier: GO:0045807
Synonyms: up regulation of endocytosis; up-regulation of endocytosis; upregulation of endocytosis
Parent terms: is a regulation of endocytosis; is a positive regulation of transport; is a positive regulation of cellular component organization
Regulates: positively regulates endocytosis
Child terms with annotated genes: positive regulation of receptor-mediated endocytosis (20); positive regulation of phagocytosis (13); positive regulation of synaptic vesicle endocytosis (3); positive regulation of ubiquitin-dependent endocytosis (1)
